Organism: Homo sapiens
Source: Harmonizome dataset HMDB Metabolites of Enzymes
Set type: metabolite
Association: protein-metabolite associations by manual literature curation
Measurement: association by literature curation

Genes (39):
- GBGT1 (globoside alpha-1,3-N-acetylgalactosaminyltransferase 1 (FORS blood group))
- PIGU (phosphatidylinositol glycan anchor biosynthesis class U)
- GLTP (glycolipid transfer protein)
- CD1B (CD1b molecule)
- PIGY (phosphatidylinositol glycan anchor biosynthesis class Y)
- PIGX (phosphatidylinositol glycan anchor biosynthesis class X)
- PLEKHA8P1 (pleckstrin homology domain containing A8 pseudogene 1)
- PIGK (phosphatidylinositol glycan anchor biosynthesis class K)
- PLEKHA8 (pleckstrin homology domain containing A8)
- PIGQ (phosphatidylinositol glycan anchor biosynthesis class Q)
- PIGL (phosphatidylinositol glycan anchor biosynthesis class L)
- PIGF (phosphatidylinositol glycan anchor biosynthesis class F)
- GM2A (ganglioside GM2 activator)
- PIGT (phosphatidylinositol glycan anchor biosynthesis class T)
- CD1E (CD1e molecule)
- PIGG (phosphatidylinositol glycan anchor biosynthesis class G (EMM blood group))
- CD1C (CD1c molecule)
- GLTPD2 (glycolipid transfer protein domain containing 2)
- PIGO (phosphatidylinositol glycan anchor biosynthesis class O)
- B3GNT5 (UDP-GlcNAc:betaGal beta-1,3-N-acetylglucosaminyltransferase 5)
- PIGW (phosphatidylinositol glycan anchor biosynthesis class W)
- PIGM (phosphatidylinositol glycan anchor biosynthesis class M)
- CD1D (CD1d molecule)
- NPC2 (NPC intracellular cholesterol transporter 2)
- LBP (lipopolysaccharide binding protein)
- PIGS (phosphatidylinositol glycan anchor biosynthesis class S)
- PIGP (phosphatidylinositol glycan anchor biosynthesis class P)
- CPTP (ceramide-1-phosphate transfer protein)
- PIGB (phosphatidylinositol glycan anchor biosynthesis class B)
- PIGZ (phosphatidylinositol glycan anchor biosynthesis class Z (Gwada blood group))
- PIGV (phosphatidylinositol glycan anchor biosynthesis class V)
- GBA2 (glucosylceramidase beta 2)
- CD1A (CD1a molecule)
- PIGH (phosphatidylinositol glycan anchor biosynthesis class H)
- PIGA (phosphatidylinositol glycan anchor biosynthesis class A)
- B3GALT5 (beta-1,3-galactosyltransferase 5)
- GPAA1 (glycosylphosphatidylinositol anchor attachment 1)
- PIGC (phosphatidylinositol glycan anchor biosynthesis class C)
- PIGN (phosphatidylinositol glycan anchor biosynthesis class N)

Gene list: Ganglioside GD1a (d18:0/18:0)
Link: http://www.hmdb.ca/metabolites/HMDB11780
